Organism: Homo sapiens
Source: Harmonizome dataset GeneRIF Biological Term Annotations
Set type: biological term
Association: gene-biological term associations from literature-supported statements describing functions of genes
Measurement: association by literature curation

Genes (11):
ITGA2B, ITGB3, PXN, TIMP1, SLC6A3, PRL, PRLR, GCSAM, BIRC5, TP53, FN1

Set: constraining
